Compound: DS16
Species: Homo sapiens
Database: Probes & Drugs

Targets (7):
- CCNA1 (cyclin A1): biochemical pActivity 5.7
- CCNA2 (cyclin A2): biochemical pActivity 5.7
- CCNE1 (cyclin E1): biochemical pActivity 6.22
- CCNE2 (cyclin E2): biochemical pActivity 6.22
- CCNK (cyclin K): cellular pActivity 7.77
- CDK12 (cyclin dependent kinase 12): cellular pActivity 7.77
- CDK2 (cyclin dependent kinase 2): biochemical pActivity 6.22
